WP1255 Phase I non P450
Mus musculus, miEAA, miRWalk Pathways mature

microRNAs (2):
mmu-miR-24-3p, mmu-miR-324-3p
